# BIOCARTA_41BB_PATHWAY

Organism: Mus musculus
Source: MSigDB 2026.2.Mm, BioCarta pathways

The 4-1BB-dependent immune response. The activation of T cells requires a co-stimulatory signal with T cell receptor activation, provided in many cases by activation of CD28 in resting T cells. 4-1BB (CD137) is a member of the TNF receptor gene family that provides another T cell co-stimulatory signal. 4-1BB is expressed by activated cytotoxic and helper T cells and its expression is induced by a variety of T cell stimuli, including activation of the T cell receptor or stimulation with mitogens. The ligand for 4-1BB (4-1BBL) is induced on activated antigen-presenting cells including macrophages, activating T cells expressing 4-1BB. Mice lacking 4-1BB survive and have an altered though functional immune response. T cells of mice lacking 4-1BB proliferate more rapidly than normal T cells, but have reduced cytokine secretion. The costimulatory signal provided by 4-1BB may act in combination with CD28 activation to prolong the T cell response, and may also act independently of CD28. Stimulation of T cells with the 4-1BB ligand may provide a therapeutic immune response in the treatment of cancer or viral infection. 4-1BB in T cells activates several signaling pathways. Like other members of the TNF receptor family, the 4-1BB receptor does not have an intrinsic kinase activity. TRAF2 is a signaling adapter that mediates signaling by other members of the TNF receptor family and that also binds to the cytoplasmic domain of ligand activated 4-1BB to activate intracellular kinase cascades. TRAF1 also binds to the cytoplasmic domain of 4-1BB although with lower affinity than TRAF2. One downstream effector activated by 4-1BB through TRAF2 is the transcription factor NF-kB. 4-1BB also activates map kinase pathways, including p38 and JNK activation. ASK1 dependent pathways can activate both p38 and JNK, and dominant negative ASK1 blocks their activation. Other kinase pathways may also be involved in 4-1BB activation of p38 and JNK, such as activation of germinal center kinase (GCK) or related kinases involved in activation of JNK and p38 by TNF. Map kinase activation along with NF-kB activation results in transcriptional activation of cytokine genes involved in T cell activation and signaling. The co-stimulatory signaling provided by 4-1BB shares some features with CD28 signaling, providing an explanation for the ability of 4-1BB to replace the CD28 costimulatory signal in some settings.

Members (18):
Atf2 Chuk Ifng Ikbkb Il2 Il4 Jun Map3k1 Map3k5 Map4k5 Mapk14 Mapk8 Nfkb1 Nfkbia Rela Tnfrsf9 Tnfsf9 Traf2
